Organism: Homo sapiens
Source: Harmonizome dataset GO Biological Process Annotations 2015
Set type: biological process

Genes (15):
SRF, PICK1, SHANK2, ARF1, GRID2IP, CD38, PTEN, DRD5, STXBP1, SLC24A2, MGLL, ABHD6, DRD1, PLK2, GRIA1

Set: long term synaptic depression
A process that modulates synaptic plasticity such that synapses are changed resulting in the decrease in the rate, or frequency of synaptic transmission at the synapse. (Gene Ontology, GO_0060292)
Link: http://amigo.geneontology.org/amigo/term/GO:0060292
